# REACTOME_ZNF598_AND_THE_RIBOSOME_ASSOCIATED_QUALITY_TRIGGER_RQT_COMPLEX_DISSOCIATE_A_RIBOSOME_STALLED_ON_A_NO_GO_MRNA

Organism: Mus musculus
Source: MSigDB 2026.2.Mm, Reactome pathways

ZNF598 and the Ribosome-associated Quality Trigger (RQT) complex dissociate a ribosome stalled on a no-go mRNA

Members (97):
- Ascc2 (activating signal cointegrator 1 complex subunit 2)
- Ascc3 (activating signal cointegrator 1 complex subunit 3)
- Fau (FAU ubiquitin like and ribosomal protein S30 fusion)
- Gm6133 (predicted gene 6133)
- Gm6525 (predicted pseudogene 6525)
- Rpl10 (ribosomal protein L10)
- Rpl10-ps3 (ribosomal protein L10, pseudogene 3)
- Rpl10l (ribosomal protein L10-like)
- Rpl11 (ribosomal protein L11)
- Rpl12 (ribosomal protein L12)
- Rpl13 (ribosomal protein L13)
- Rpl13a (ribosomal protein L13A)
- Rpl14 (ribosomal protein L14)
- Rpl15 (ribosomal protein L15)
- Rpl18 (ribosomal protein L18)
- Rpl18a (ribosomal protein L18A)
- Rpl19 (ribosomal protein L19)
- Rpl21 (ribosomal protein L21)
- Rpl22 (ribosomal protein L22)
- Rpl22l1 (ribosomal protein L22 like 1)
- Rpl23 (ribosomal protein L23)
- Rpl23a (ribosomal protein L23A)
- Rpl24 (ribosomal protein L24)
- Rpl26 (ribosomal protein L26)
- Rpl27 (ribosomal protein L27)
- Rpl27a (ribosomal protein L27A)
- Rpl28 (ribosomal protein L28)
- Rpl29 (ribosomal protein L29)
- Rpl3 (ribosomal protein L3)
- Rpl30 (ribosomal protein L30)
- Rpl31 (ribosomal protein L31)
- Rpl32 (ribosomal protein L32)
- Rpl34 (ribosomal protein L34)
- Rpl35 (ribosomal protein L35)
- Rpl35a (ribosomal protein L35A)
- Rpl35rt (ribosomal protein L35, retrotransposed)
- Rpl36-ps4 (ribosomal protein L36, pseudogene 4)
- Rpl36a (ribosomal protein L36A)
- Rpl36a-ps1 (ribosomal protein L36A, pseudogene 1)
- Rpl36al (ribosomal protein L36A-like)
- Rpl37 (ribosomal protein L37)
- Rpl37a (ribosomal protein L37a)
- Rpl38 (ribosomal protein L38)
- Rpl39 (ribosomal protein L39)
- Rpl39l (ribosomal protein L39-like)
- Rpl3l (ribosomal protein L3-like)
- Rpl4 (ribosomal protein L4)
- Rpl5 (ribosomal protein L5)
- Rpl6 (ribosomal protein L6)
- Rpl7 (ribosomal protein L7)
- Rpl8 (ribosomal protein L8)
- Rpl9 (ribosomal protein L9)
- Rplp0 (ribosomal protein lateral stalk subunit P0)
- Rplp1 (ribosomal protein lateral stalk subunit P1)
- Rplp2 (ribosomal protein lateral stalk subunit P2)
- Rps10 (ribosomal protein S10)
- Rps11 (ribosomal protein S11)
- Rps12 (ribosomal protein S12)
- Rps13 (ribosomal protein S13)
- Rps14 (ribosomal protein S14)
- Rps15 (ribosomal protein S15)
- Rps15a (ribosomal protein S15A)
- Rps16 (ribosomal protein S16)
- Rps17 (ribosomal protein S17)
- Rps18 (ribosomal protein S18)
- Rps19 (ribosomal protein S19)
- Rps2 (ribosomal protein S2)
- Rps20 (ribosomal protein S20)
- Rps21 (ribosomal protein S21)
- Rps23 (ribosomal protein S23)
- Rps24 (ribosomal protein S24)
- Rps25 (ribosomal protein S25)
- Rps26 (ribosomal protein S26)
- Rps27 (ribosomal protein S27)
- Rps27a (ribosomal protein S27A)
- Rps27l (ribosomal protein S27-like)
- Rps27rt (ribosomal protein S27, retrogene)
- Rps28 (ribosomal protein S28)
- Rps29 (ribosomal protein S29)
- Rps3 (ribosomal protein S3)
- Rps3a1 (ribosomal protein S3A1)
- Rps4x (ribosomal protein S4, X-linked)
- Rps5 (ribosomal protein S5)
- Rps6 (ribosomal protein S6)
- Rps7 (ribosomal protein S7)
- Rps8 (ribosomal protein S8)
- Rps9 (ribosomal protein S9)
- Rpsa (ribosomal protein SA)
- Trip4 (thyroid hormone receptor interactor 4)
- Uba52 (ubiquitin A-52 residue ribosomal protein fusion product 1)
- Uba52rt (ubiquitin A-52 residue ribosomal protein fusion product 1, retrotransposed)
- Ubb (ubiquitin B)
- Ubc (ubiquitin C)
- Ube2d1 (ubiquitin-conjugating enzyme E2D 1)
- Ube2d2a (ubiquitin-conjugating enzyme E2D 2A)
- Ube2d3 (ubiquitin-conjugating enzyme E2D 3)
- Zfp598 (zinc finger protein 598)

Exact source: R-MMU-9954716
